DEUTERIUM OXIDE
Homo sapiens, DSigDB

Evidence: text mining of abstracts

Genes named with it (1):
- INS (insulin): PMID 20336256, 21520491, 23677470, 24069458, 21039925, 22870958
